Organism: Danio rerio
Source: ZFIN single-gene phenotypes, by affected structure or process
Aspect: zebrafish anatomy

Genes whose perturbation gives this phenotype (11):
- sparc (secreted protein, acidic, cysteine-rich (osteonectin)): (morphology) AB + MO3-sparc ZDB-PUB-080429-7
- chsy1 (chondroitin sulfate synthase 1): (disorganized) WT + MO1-chsy1 + MO3-chsy1 ZDB-PUB-101209-19
- uba2 (ubiquitin-like modifier activating enzyme 2): (morphology) uba2<nni101/nni101> (AB/TL) ZDB-PUB-210528-4
- ep300a (EP300 lysine acetyltransferase a): (decreased amount) TU + MO4-ep300a ZDB-PUB-180208-2
- polr1a (RNA polymerase I subunit A): (absent) polr1a<hi3639Tg/hi3639Tg> ZDB-PUB-180512-7; (decreased distribution) polr1a<hi3639Tg/hi3639Tg> ZDB-PUB-180512-7; (hypoplastic) polr1a<hi3639Tg/hi3639Tg> ZDB-PUB-180512-7
- osr2 (odd-skipped related transciption factor 2): (absent) WT + MO3-osr2 + MO4-osr2 ZDB-PUB-130825-7
- gpatch3 (G-patch domain containing 3): (malformed) TU + MO1-gpatch3 ZDB-PUB-170412-5
- med12 (mediator complex subunit 12): (malformed) AB + MO5-med12 ZDB-PUB-140926-2
- enpp1 (ectonucleotide pyrophosphatase/phosphodiesterase 1): (calcified) enpp1<hu4581/hu4581> ZDB-PUB-140608-4
- hdac1 (histone deacetylase 1): (absent) y1Tg + MO1-hdac1 ZDB-PUB-040920-6; (absent) hdac1<hi1618Tg/hi1618Tg> ZDB-PUB-040920-6
- gdf5 (growth differentiation factor 5): (endochondral ossification absent process) gdf5<uu3703/uu3703> (AB) ZDB-PUB-210710-11

Further genes annotated to more specific terms (14):
- aldh1a2 (aldehyde dehydrogenase 1 family, member A2)
- prdm1a (PR domain containing 1a, with ZNF domain)
- mib1 (MIB E3 ubiquitin protein ligase 1)
- cyp26b1 (cytochrome P450 family 26 subfamily B member 1)
- pdlim7 (PDZ and LIM domain 7)
- rspo2 (R-spondin 2)
- sumf1 (sulfatase modifying factor 1)
- sox9a (SRY-box transcription factor 9a)
- bbs7 (Bardet-Biedl syndrome 7)
- jag2b (jagged canonical Notch ligand 2b)
- sox9b (SRY-box transcription factor 9b)
- shha (sonic hedgehog signaling molecule a)
- ext2 (exostosin glycosyltransferase 2)
- fgf24 (fibroblast growth factor 24)

Phenotype: pectoral fin cartilage
Cartilage which is part of the pectoral fin.
Identifier: ZFA:0000257
Synonyms: pectoral fin cartilages
Parent terms: is a paired fin cartilage; part of pectoral fin skeleton
Child terms with annotated genes: scapulocoracoid (5); pectoral fin endoskeletal disc (11)
